# Postaxial polydactyly type B

Organism: Homo sapiens
Source: Orphanet rare diseases and associated genes

A rare congenital limb malformation characterized by duplication of the fifth digit in a hand or foot, the sixth digit being rudimentary, poorly developed, and non-functional, frequently consisting of additional soft tissue on a pedicle. The anomaly can be unilateral or bilateral.

Associated genes (2):
- GLI3 (GLI family zinc finger 3): disease-causing germline mutation(s), PMID:26394607 PMID:18000979
- GLI1 (GLI family zinc finger 1): disease-causing germline mutation(s), PMID:31549748

Identifier: ORPHA:93335
Parent terms: is a Non-syndromic postaxial polydactyly
